Transcription factor: MBD2 (methyl-CpG binding domain protein 2)
Species: Homo sapiens
Database: ChEA3 tissue library, retina
Content: genes co-expressed with the factor in samples of this tissue

Co-expressed genes (300):
CD9, CD59, SDCBP2, ESYT2, AATF, CHP1, TAP2, NQO1, KDSR, RALB, ACOT9, ADRB2, SERPINB8, ARRDC2, SUN2, CAP1, CAST, IL15RA, VMP1, NR3C1, ANXA7, MBNL1, RHOC, CLIC1, RAB9A,
CBR1, PROCR, CYFIP1, TRIP10, PLIN3, NIBAN2, S100A10, AFAP1L1, CPT1A, MYL12A, PSMG1, ARPC1B, ARPC5L, EIF2S2, NNMT, CAV2, BECN1, IRAK1, VASP, NUB1, CLIP1, NFKB1, SERINC3, ELL, PSMD7,
SH2D4A, CLINT1, LONRF3, FXYD5, C3orf52, TNFRSF12A, PLEKHF1, ZNFX1, AP1S1, REXO2, MYL12B, CEBPB, POFUT1, TPD52L2, FAS, CHMP4B, MT1JP, PLEKHN1, HLA-E, ESYT1, TM4SF1, S100A11, ETS1, NTAN1, SAE1,
TK1, MRGBP, DSTN, PLS3, KRT8, SQOR, IFIH1, UAP1, TIMM8A, EHD4, IKBKGP1, MAP7D3, TMEM200B, BCL3, ATG101, WNK4, GBE1, UBL4A, GCSAM, EIF5A, WDR45B, ITGB1P1, RANGAP1, NDEL1, SWAP70,
C17orf67, PLP2, M6PR, SNX9, MT1E, LRRFIP1, FTH1, SYPL1, KRT18, FAM3C2P, RAP1B, PPFIA1, CASP4, SLC25A43, ANXA1, SLC4A11, PFN1, EIF6, HIVEP2, CRK, RGS19, CD44, PLEKHH3, TNNT1, FHL2,
S100A3, SDC4, ATG3, BCAP29, MICAL2, YES1, CTC-281F24.5, GFPT2, NAA20, PDF, TRIM25, NIP7, TICAM1, S100A6, MICB, WBP1LP2, TAGLN2, GLTP, LDHA, HERC6, OGFR, CD58, TRIM14, SUCLG2, CDC37,
PPARG, TWIST1, PRPF31, MSN, IL13RA1, ARF6, PARN, PVR, UBASH3B, RAB22A, TRIM21, TXNRD1, PSME1, CLCF1, RALBP1, PNP, DLC1, PIM2, TWF2, CHST7, BAG3, ZDHHC7, TNIP2, FAM50A, ERAP1,
ACSL4, ALS2CL, RUVBL2, VDR, SLFN5, IGFBP6, FAM120A, AHNAK, S100A13, TGOLN2, PELO, LAMP1, MSRB3, EMC8, NCEH1, SHROOM1, PLCB3, FBXO17, RPA1, PCED1B, CTB-75G16.1, IRX3, MRPS34, KCNN4, CTU1,
MTG2, TMEM165, CTTN, FLNA, VPS4B, PRR13, TOR1A, RHOA, WDR4, AP1M2, SKAP2, TOMM34, NANS, ELK1, ANO6, MAFG, ENTPD6, PPP1R15A, RNF126, TRADD, ADISSP, SNRPB, CYB5B, FHOD1, CIB1,
NDE1, EBNA1BP2, MAFK, TK2, EPOP, PDLIM1, SLC35F2, ELF1, RRAS2, PLK2, ADAT3, CSTF2, SPR, ISG15, ELK3, NKX2-5, DAPK3, FOXA1, FLII, IKBKG, SYNJ2, LGALS1, PSMA7, TSR1, OSMR,
CISD3, ARHGEF28, BRCC3, ADM5, KRT8P47, DHX38, HRH1, GPR176, BATF3, TNFRSF10A, MID1IP1, DRAP1, SMIM10, CSRP1, PRELID3B, CKLF-CMTM1, ARHGAP27, GAPDHP2, WNT3, NIBAN1, DSG2, MAP2K3, GART, CAVIN1, RAB12,
PRKAA1, AC090094.1, KCNJ5-AS1, MT2A, CENPN, ITGA3, HCG4P7, RPL4P6, RAB8A, DOHH, KXD1, ADK, STAT6, RPL7P50, PRPS2, ARHGEF35, ULBP2, TNFSF12-TNFSF13, SLC39A14, VAMP5, NFKB2, GRWD1, AXIN1, FKBP1A, ANXA2
